# inositol phosphoceramide metabolic process

Organism: Candida albicans SC5314
Source: Gene Ontology annotations
Aspect: biological process
Evidence codes: IBA biological aspect of ancestor; IMP mutant phenotype

The chemical reactions and pathways involving inositol phosphoceramides, any lipid with a phosphodiester bridge between an inositol residue and the ceramide group.

Genes annotated directly (2):
- CAALFM_C110960WA (uncharacterized protein): involved in, IBA
- MIT1 (mannosylinositol phosphorylceramide synthase catalytic subunit): acts upstream of or within, IMP PMID:15347680

Further genes annotated to more specific terms (4):
- AUR1 (inositol phosphorylceramide synthase)
- IPT1 (inositolphosphotransferase)
- SCS7 (fatty acid alpha-hydroxylase)
- SUR2 (sphingosine hydroxylase)

Identifier: GO:0006673
Synonyms: inositol phosphorylceramide metabolic process; inositol phosphorylceramide metabolism; inositolphosphoceramide metabolism
Parent terms: is a phospholipid metabolic process; is a sphingolipid metabolic process
Child terms with annotated genes: mannosyl-inositol phosphorylceramide metabolic process (3); mannosyl diphosphorylinositol ceramide metabolic process (2)
